Organism: Mus musculus
Source: miEAA, NPInter mature

microRNAs (12):
mmu-miR-693-3p, mmu-miR-369-3p, mmu-miR-450b-3p, mmu-miR-582-3p, mmu-miR-466f-3p, mmu-miR-320-3p, mmu-miR-196a-2-3p, mmu-miR-345-3p, mmu-miR-26b-3p, mmu-miR-145a-3p, mmu-miR-96-5p, mmu-miR-374c-5p

microRNA set: Ube2d3
